# DG(20:0/0:0/24:1n9)

Organism: Homo sapiens
Source: Harmonizome dataset HMDB Metabolites of Enzymes
Set type: metabolite
Association: protein-metabolite associations by manual literature curation
Measurement: association by literature curation

Genes (108):
- AGK (acylglycerol kinase)
- AKAP13 (A-kinase anchoring protein 13)
- ARAF (A-Raf proto-oncogene, serine/threonine kinase)
- ARHGAP29 (Rho GTPase activating protein 29)
- ARHGAP45 (Rho GTPase activating protein 45)
- ARHGEF2 (Rho/Rac guanine nucleotide exchange factor 2)
- ARHGEF28 (Rho guanine nucleotide exchange factor 28)
- AWAT1 (acyl-CoA wax alcohol acyltransferase 1)
- AWAT2 (acyl-CoA wax alcohol acyltransferase 2)
- BRAF (B-Raf proto-oncogene, serine/threonine kinase)
- CDC42BPA (CDC42 binding protein kinase alpha)
- CDC42BPB (CDC42 binding protein kinase beta)
- CDC42BPG (CDC42 binding protein kinase gamma)
- CDIPT (CDP-diacylglycerol--inositol 3-phosphatidyltransferase)
- CDS1 (CDP-diacylglycerol synthase 1)
- CDS2 (CDP-diacylglycerol synthase 2)
- CEL (carboxyl ester lipase)
- CHPT1 (choline phosphotransferase 1)
- CIT (citron rho-interacting serine/threonine kinase)
- DAGLA (diacylglycerol lipase alpha)
- DAGLB (diacylglycerol lipase beta)
- DEF8 (differentially expressed in FDCP 8 homolog)
- DGAT1 (diacylglycerol O-acyltransferase 1)
- DGAT2 (diacylglycerol O-acyltransferase 2)
- DGAT2L6 (diacylglycerol O-acyltransferase 2 like 6)
- DGKA (diacylglycerol kinase alpha)
- DGKB (diacylglycerol kinase beta)
- DGKD (diacylglycerol kinase delta)
- DGKE (diacylglycerol kinase epsilon)
- DGKG (diacylglycerol kinase gamma)
- DGKH (diacylglycerol kinase eta)
- DGKI (diacylglycerol kinase iota)
- DGKK (diacylglycerol kinase kappa)
- DGKQ (diacylglycerol kinase theta)
- GAL3ST1 (galactose-3-O-sulfotransferase 1)
- GMIP (GEM interacting protein)
- KSR1 (kinase suppressor of ras 1)
- KSR2 (kinase suppressor of ras 2)
- LIPC (lipase C, hepatic type)
- LIPE (lipase E, hormone sensitive type)
- LIPF (lipase F, gastric type)
- LIPG (lipase G, endothelial type)
- LPL (lipoprotein lipase)
- MOGAT1 (monoacylglycerol O-acyltransferase 1)
- MOGAT2 (monoacylglycerol O-acyltransferase 2)
- MOGAT3 (monoacylglycerol O-acyltransferase 3)
- MYO9B (myosin IXB)
- PCYT1A (phosphate cytidylyltransferase 1A, choline)
- PGS1 (phosphatidylglycerophosphate synthase 1)
- PITPNM1 (phosphatidylinositol transfer protein membrane associated 1)
- PLCB1 (phospholipase C beta 1)
- PLCB2 (phospholipase C beta 2)
- PLCB3 (phospholipase C beta 3)
- PLCB4 (phospholipase C beta 4)
- PLCD1 (phospholipase C delta 1)
- PLCD3 (phospholipase C delta 3)
- PLCD4 (phospholipase C delta 4)
- PLCE1 (phospholipase C epsilon 1)
- PLCG1 (phospholipase C gamma 1)
- PLCG2 (phospholipase C gamma 2)
- PLCH1 (phospholipase C eta 1)
- PLCH2 (phospholipase C eta 2)
- PLCZ1 (phospholipase C zeta 1)
- PLEKHM1 (pleckstrin homology and RUN domain containing M1)
- PLEKHM3 (pleckstrin homology domain containing M3)
- PLPP1 (phospholipid phosphatase 1)
- PLPP2 (phospholipid phosphatase 2)
- PLPP3 (phospholipid phosphatase 3)
- PNLIP (pancreatic lipase)
- PNLIPRP1 (pancreatic lipase related protein 1)
- PNLIPRP2 (pancreatic lipase related protein 2 (gene/pseudogene))
- PNLIPRP3 (pancreatic lipase related protein 3)
- PNPLA2 (patatin like domain 2, triacylglycerol lipase)
- PNPLA3 (patatin like domain 3, 1-acylglycerol-3-phosphate O-acyltransferase)
- PNPLA4 (patatin like domain 4, phospholipase and triacylglycerol lipase)
- PRKCA (protein kinase C alpha)
- PRKCB (protein kinase C beta)
- PRKCD (protein kinase C delta)
- PRKCE (protein kinase C epsilon)
- PRKCG (protein kinase C gamma)
- PRKCH (protein kinase C eta)
- PRKCI (protein kinase C iota)
- PRKCQ (protein kinase C theta)
- PRKCZ (protein kinase C zeta)
- PRKD1 (protein kinase D1)
- PRKD2 (protein kinase D2)
- PRKD3 (protein kinase D3)
- RAF1 (Raf-1 proto-oncogene, serine/threonine kinase)
- RAPGEF2 (Rap guanine nucleotide exchange factor 2)
- RASGRP1 (RAS guanyl releasing protein 1)
- RASGRP2 (RAS guanyl releasing protein 2)
- RASGRP4 (RAS guanyl releasing protein 4)
- RASSF1 (Ras association domain family member 1)
- ROCK1 (Rho associated coiled-coil containing protein kinase 1)
- ROCK2 (Rho associated coiled-coil containing protein kinase 2)
- SGMS1 (sphingomyelin synthase 1)
- SGMS2 (sphingomyelin synthase 2)
- SLC27A1 (solute carrier family 27 member 1)
- STAC3 (SH3 and cysteine rich domain 3)
- TNS2 (tensin 2)
- TRPC3 (transient receptor potential cation channel subfamily C member 3)
- TRPC6 (transient receptor potential cation channel subfamily C member 6)
- TRPC7 (transient receptor potential cation channel subfamily C member 7)
- UNC13A (unc-13 homolog A)
- UNC13B (unc-13 homolog B)
- UNC13C (unc-13 homolog C)
- VAV2 (vav guanine nucleotide exchange factor 2)
- VAV3 (vav guanine nucleotide exchange factor 3)

Link: http://www.hmdb.ca/metabolites/HMDB56072
